SMER28
Homo sapiens, Probes & Drugs

Targets (11):
- PTPN11 (protein tyrosine phosphatase non-receptor type 11): biochemical pActivity 6.45
- MTOR (mechanistic target of rapamycin kinase): cellular pActivity 4.63
- LMNA (lamin A/C): biochemical pActivity 4.95
- PVDQ: biochemical pActivity 4.19
- HTT (huntingtin): biochemical pActivity 5.12; cellular pActivity 5.27
- KDM4E (lysine demethylase 4E): biochemical pActivity 4.45
- HPGD (15-hydroxyprostaglandin dehydrogenase): biochemical pActivity 4.6
- ALDH1A1 (aldehyde dehydrogenase 1 family member A1): biochemical pActivity 4.4
- NCOA1 (nuclear receptor coactivator 1): cellular pActivity 5.17
- UL48: cellular pActivity 5.22
- NCOA3 (nuclear receptor coactivator 3): cellular pActivity 5.64
